Organism: Homo sapiens
Source: DSigDB
Evidence: text mining of abstracts

Genes named with it (1):
- AURKB (aurora kinase B): PMID 23543587, 23531251, 23389245, 21222513, 20416083, 24189697

Compound: AZD1152
